# establishment of protein localization to vacuole (GO:0072666)

Organism: Danio rerio
Source: FishEnrichr library GO Biological Process 2018
Set type: genes annotated to a Gene Ontology biological process

Genes (25):
ap3d1, cacng2a, cacng2b, cacng3a, cacng3b, cacng4a, cacng4b, cacng5a, cacng5b, cacng7a, cacng7b, cacng8a, cacng8b, gosr2, pik3r4, snf8, vps13a, vps13c, vps13d, vps25, vps28, vps36, vps41, vti1a, vti1b
